Neurodevelopmental delay-brain malformations-skeletal defects-intellectual disability syndrome
Homo sapiens, Orphanet rare diseases and associated genes

Identifier: ORPHA:662207
Parent terms: is a Other syndrome with a central nervous system malformation as a major feature; is a Multiple congenital anomalies/dysmorphic syndrome-intellectual disability; is a Genetic multiple congenital anomalies/dysmorphic syndrome-intellectual disability

Associated genes (1):
- HNRNPH1 (heterogeneous nuclear ribonucleoprotein H1): disease-causing germline mutation(s), PMID:29938792 PMID:32335897
